microRNA set: NUP107
Species: Homo sapiens
Database: miEAA, NPInter mature

microRNAs (4):
- hsa-miR-454-3p
- hsa-miR-19b-1-5p
- hsa-miR-409-5p
- hsa-miR-130a-3p
